Organism: Homo sapiens
Source: Harmonizome dataset GeneRIF Biological Term Annotations
Set type: biological term
Association: gene-biological term associations from literature-supported statements describing functions of genes
Measurement: association by literature curation

Genes (75):
AVEN, MYC, GRIK4, CD19, ERCC2, HMGA2, RUNX1, IDH1, EGFR, DEL22Q11.2, FAS, PML, MYD88, NPM1, FLT3, CTAG1B, FBXW7, ITGAM, PCM1, RARA, SETBP1, KIT, UBE3A, GSTM1, SRY,
WT1, IGH, IKZF1, ABCC1, BAALC, MIR142, CDKN2A, BCL6, NSD2, PTEN, PDE7B, CYP1A1, FUS, FANCA, KLF6, LARP4, NELFA, ABCB1, RBL1, CD38, BCL2, MPL, KDR, PDGFRA, TET2,
TP53, MYCN, MEN1, JAK2, TPO, MTHFR, LMO2, CEBPA, HOXB7, ABL1, PRDM16, APAF1, ZAP70, KMT2A, DNMT3A, FRA11A, BUB1, POU2F1, ALK, SOCS1, BAD, CD177, MECOM, IGK, GSTT1

Set: cytogenetic
